Phenotype: Cardiomegaly
Organism: Homo sapiens
Source: Human Phenotype Ontology gene annotations
Increased size of the heart, clinically defined as an increased transverse diameter of the cardiac silhouette that is greater than or equal to 50% of the transverse diameter of the chest (increased cardiothoracic ratio) on a posterior-anterior projection of a chest radiograph or a computed tomography.
Identifier: HP:0001640
Synonyms: Enlarged heart; Increased heart size
Parent terms: is a Abnormal heart morphology

Genes with this phenotype in their diseases (151):
- TRIM37: mulibrey nanism (OMIM:253250, 9/42)
- BAZ1B: Williams syndrome (ORPHA:904, occasional)
- PGM1: PGM1-congenital disorder of glycosylation (OMIM:614921, 2/11)
- GAA: glycogen storage disease II (OMIM:232300); Glycogen storage disease due to acid maltase deficiency, infantile onset (ORPHA:308552, very frequent)
- HEXB: Sandhoff disease (OMIM:268800)
- HFE: hemochromatosis type 1 (OMIM:235200); Symptomatic form of HFE-related hemochromatosis (ORPHA:465508, occasional)
- FUCA1: fucosidosis (OMIM:230000); Fucosidosis (ORPHA:349, occasional)
- HYMAI: Paternal uniparental disomy of chromosome 6 syndrome (ORPHA:96191, very frequent)
- PRKAR1A (protein kinase cAMP-dependent type I regulatory subunit alpha): Familial atrial myxoma (ORPHA:615, occasional)
- ADAR (adenosine deaminase RNA specific): Aicardi-Goutières syndrome (ORPHA:51, occasional)
- RNU7-1: Aicardi-Goutières syndrome (ORPHA:51, occasional)
- CPT1A: carnitine palmitoyl transferase 1A deficiency (OMIM:255120)
- ACTN2 (actinin alpha 2): myopathy, congenital, with structured cores and z-line abnormalities (OMIM:618654, 1/2)
- SDHA: neurodegeneration with ataxia and late-onset optic atrophy (OMIM:619259, 3/3)
- BMP6: Symptomatic form of HFE-related hemochromatosis (ORPHA:465508, occasional)
- ABCC6: arterial calcification, generalized, of infancy, 1 (OMIM:208000, 2/2); Generalized arterial calcification of infancy (ORPHA:51608, occasional); arterial calcification, generalized, of infancy, 2 (OMIM:614473, 2/2)
- COX6B1: mitochondrial complex IV deficiency, nuclear type 7 (OMIM:619051, 1/1)
- NAGA: Alpha-N-acetylgalactosaminidase deficiency type 2 (ORPHA:79280, frequent)
- SCO2: cardioencephalomyopathy, fatal infantile, due to cytochrome c oxidase deficiency 1 (OMIM:604377, 1/1)
- FOXE3: Familial thoracic aortic aneurysm and aortic dissection (ORPHA:91387, frequent)
- APOA1: (OMIM:620657, 2/2)
- UGGT1: Congenital disorder of glycosylation, type IICC (OMIM:621381, 1/1)
- GTF2IRD2: Williams syndrome (ORPHA:904, occasional)
- MAT2A: Familial thoracic aortic aneurysm and aortic dissection (ORPHA:91387, frequent)
- TGFB3: Familial thoracic aortic aneurysm and aortic dissection (ORPHA:91387, frequent)
- ACTA2: Familial thoracic aortic aneurysm and aortic dissection (ORPHA:91387, frequent)
- ACADM: Medium chain acyl-CoA dehydrogenase deficiency (ORPHA:42, occasional)
- MFAP5: Familial thoracic aortic aneurysm and aortic dissection (ORPHA:91387, frequent)
- SAMHD1: Aicardi-Goutières syndrome (ORPHA:51, occasional)
- DOHH: neurodevelopmental disorder with microcephaly, cerebral atrophy, and visual impairment (OMIM:620066, 1/5)
- LSM11: Aicardi-Goutières syndrome (ORPHA:51, occasional)
- CHST3: Larsen-like syndrome, B3GAT3 type (OMIM:245600)
- WDR37 (WD repeat domain 37): neurooculocardiogenitourinary syndrome (OMIM:618652, 1/5)
- MTO1: mitochondrial hypertrophic cardiomyopathy with lactic acidosis due to MTO1 deficiency (OMIM:614702, 1/3)
- PRKAG2: lethal congenital glycogen storage disease of heart (OMIM:261740, 3/5)
- GNPTAB: mucolipidosis type II (OMIM:252500)
- LDB3: cardiomyopathy, dilated, 2l (OMIM:621237, 4/4)
- PLAGL1 (PLAG1 like zinc finger 1): Paternal uniparental disomy of chromosome 6 syndrome (ORPHA:96191, very frequent)
- DSP: Lethal acantholytic erosive disorder (ORPHA:158687, occasional)
- SLC22A5: systemic primary carnitine deficiency disease (OMIM:212140)
- KDM2B (lysine demethylase 2B): neurodevelopmental disorder with congenital cardiac defects and variable renal and ocular abnormalities (OMIM:621474, 1/1)
- CLIP2: Williams syndrome (ORPHA:904, occasional)
- MYH11: Familial aortic dissection (ORPHA:229, frequent); Familial thoracic aortic aneurysm and aortic dissection (ORPHA:91387, frequent)
- DNAJC30: Williams syndrome (ORPHA:904, occasional)
- NEU1: sialidosis type 2 (OMIM:256550)
- EIF4H: Williams syndrome (ORPHA:904, occasional)
- ACADVL: very long chain acyl-CoA dehydrogenase deficiency (OMIM:201475, 2/3)
- NEK9: NEK9-related lethal skeletal dysplasia (OMIM:617022, 1/3)
- HSD17B10 (hydroxysteroid 17-beta dehydrogenase 10): HSD10 disease, infantile type (ORPHA:391428, occasional)
- RNASEH2B (ribonuclease H2 subunit B): Aicardi-Goutières syndrome (ORPHA:51, occasional)
- TTR: amyloidosis, hereditary systemic 1 (OMIM:105210); ATTRV30M amyloidosis (ORPHA:85447, frequent); ATTRV122I amyloidosis (ORPHA:85451, frequent)
- LIMK1: Williams syndrome (ORPHA:904, occasional)
- KCNQ1OT1: Beckwith-Wiedemann syndrome (OMIM:130650)
- VPS37D (VPS37D subunit of ESCRT-I): Williams syndrome (ORPHA:904, occasional)
- THSD4: Familial thoracic aortic aneurysm and aortic dissection (ORPHA:91387, frequent)
- PSMB8: proteasome-associated autoinflammatory syndrome 1 (OMIM:256040)
- ZIC3: heterotaxy, visceral, 1, X-linked (OMIM:306955, 3/11)
- NEXN: autosomal recessive dilated cardiomyopathy 2M (OMIM:621261, 3/4)
- FOCAD: liver disease, severe congenital (OMIM:619991, 1/14)
- HEY2: Familial thoracic aortic aneurysm and aortic dissection (ORPHA:91387, frequent)
- FHL1: Uruguay faciocardiomusculoskeletal syndrome (OMIM:300280, 1/3)
- TMEM270: Williams syndrome (ORPHA:904, occasional)
- SLC31A1: neurodegeneration and seizures due to copper transport defect (OMIM:620306, 1/1)
- DES: dilated cardiomyopathy 1I (OMIM:604765, 2/4)
- PAM16: autosomal recessive spondylometaphyseal dysplasia, Megarbane type (OMIM:613320)
- ABCC9: Cantú syndrome (ORPHA:1517, very frequent); hypertrichotic osteochondrodysplasia Cantu type (OMIM:239850)
- GTF2I: Williams syndrome (ORPHA:904, occasional)
- MYBPC3: hypertrophic cardiomyopathy 4 (OMIM:115197, 2/2)
- PRKG1: Familial thoracic aortic aneurysm and aortic dissection (ORPHA:91387, frequent)
- RBSN (rabenosyn, RAB effector): congenital myelofibrosis with anemia, neutropenia, developmental delay, and ocular abnormalities (OMIM:620939, 1/3)
- KLHL40: Severe congenital nemaline myopathy (ORPHA:171430, occasional)
- TBL2: Williams syndrome (ORPHA:904, occasional)
- IFIH1: Singleton-Merten syndrome 1 (OMIM:182250); Aicardi-Goutières syndrome (ORPHA:51, occasional)
- SMAD4 (SMAD family member 4): Familial thoracic aortic aneurysm and aortic dissection (ORPHA:91387, frequent)
- GTF2IRD1: Williams syndrome (ORPHA:904, occasional)
- LAMP2: Danon disease (OMIM:300257)
- ALPK3 (alpha kinase 3): cardiomyopathy, familial hypertrophic 27 (OMIM:618052, 1/1)
- NEB: Severe congenital nemaline myopathy (ORPHA:171430, occasional)
- CLXN: ciliary dyskinesia, primary, 53 (OMIM:620642, 1/3)
- STAT2: pseudo-TORCH syndrome 3 (OMIM:618886, 1/1)
- PEX7: adult Refsum disease (OMIM:266500)
- TAPT1: complex lethal osteochondrodysplasia (OMIM:616897)
- PHYH: adult Refsum disease (OMIM:266500)
- CPT2: Carnitine Palmitoyltransferase II Deficiency, Infantile (OMIM:600649, 1/1); carnitine palmitoyl transferase II deficiency, neonatal form (OMIM:608836); Carnitine palmitoyl transferase II deficiency, neonatal form (ORPHA:228308, occasional)
- GATB: combined oxidative phosphorylation deficiency 41 (OMIM:618838, 9/9)
- HBB (hemoglobin subunit beta): sickle cell disease (OMIM:603903)
- NIPBL: Cornelia de Lange syndrome 1 (OMIM:122470, 1/19)
- FLVCR1: neurodevelopmental disorder with microcephaly, absent speech, and hypotonia (OMIM:621060, 1/1)
- SLC17A5: free sialic acid storage disease, infantile form (OMIM:269920)
- RFC2: Williams syndrome (ORPHA:904, occasional)
- BUD23: Williams syndrome (ORPHA:904, occasional)
- TGFB2: Familial thoracic aortic aneurysm and aortic dissection (ORPHA:91387, frequent)
- KCNQ1: Beckwith-Wiedemann syndrome (OMIM:130650)
- ELN: Williams syndrome (ORPHA:904, occasional); Familial thoracic aortic aneurysm and aortic dissection (ORPHA:91387, frequent)
- GINS3: Meier-Gorlin syndrome 9 (OMIM:621512, 1/1)
- ASXL1: Bohring-Opitz syndrome (ORPHA:97297, very rare)
- NCF1: Williams syndrome (ORPHA:904, occasional)
- SMAD2: Familial thoracic aortic aneurysm and aortic dissection (ORPHA:91387, frequent)
- BMP2: hemochromatosis type 1 (OMIM:235200)
- NDUFC2: mitochondrial complex I deficiency, nuclear type 36 (OMIM:619170, 1/3)
- LOX: Familial thoracic aortic aneurysm and aortic dissection (ORPHA:91387, frequent)
- PSMB9: proteasome-associated autoinflammatory syndrome 6 (OMIM:620796, 1/3)
- NAA10: Ogden syndrome (OMIM:300855, 3/8)
- LMOD3: Severe congenital nemaline myopathy (ORPHA:171430, occasional)
- ESAM (endothelial cell adhesion molecule): neurodevelopmental disorder with intracranial hemorrhage, seizures, and spasticity (OMIM:620371, 1/1)
- MYLK: Familial thoracic aortic aneurysm and aortic dissection (ORPHA:91387, frequent)
- SMAD3: Familial thoracic aortic aneurysm and aortic dissection (ORPHA:91387, frequent)
- MED16 (mediator complex subunit 16): Guillouet-Gordon syndrome (OMIM:621220, 1/20)
- VAC14: Yunis-Varon syndrome (ORPHA:3472, frequent)
- COX5A: mitochondrial complex IV deficiency, nuclear type 20 (OMIM:619064)
- GeneID:105259599: Beckwith-Wiedemann syndrome (OMIM:130650)
- STX1A (syntaxin 1A): Williams syndrome (ORPHA:904, occasional)
- GBA1: Gaucher disease perinatal lethal (OMIM:608013); Gaucher disease-ophthalmoplegia-cardiovascular calcification syndrome (OMIM:231005)
- ENPP1: arterial calcification, generalized, of infancy, 1 (OMIM:208000, 2/2); Generalized arterial calcification of infancy (ORPHA:51608, occasional)
- CACNA1C: Timothy syndrome (OMIM:601005, 6/17)
- AARS2 (alanyl-tRNA synthetase 2, mitochondrial): combined oxidative phosphorylation defect type 8 (OMIM:614096, 1/2)
- CDKN1C: Beckwith-Wiedemann syndrome (OMIM:130650)
- DAND5: visceral heterotaxy 13 (OMIM:621079, 1/1)
- C1QBP: combined oxidative phosphorylation deficiency 33 (OMIM:617713, 2/4)
- NONO: intellectual developmental disorder, X-linked, syndromic 34 (OMIM:300967, 1/1)
- RNASEH2A (ribonuclease H2 subunit A): Aicardi-Goutières syndrome (ORPHA:51, occasional)
- MOGS: MOGS-CDG (ORPHA:79330, occasional)
- DYSF: Dysferlin-related limb-girdle muscular dystrophy R2 (ORPHA:268, occasional)
- MT-CYB (mitochondrially encoded cytochrome b): Histiocytoid cardiomyopathy (ORPHA:137675, occasional)
- TREX1 (three prime repair exonuclease 1): Aicardi-Goutières syndrome (ORPHA:51, occasional)
- IGF2: Beckwith-Wiedemann syndrome (OMIM:130650)
- RRAGC: Long-Olsen-Distelmaier syndrome (OMIM:620609, 1/1)
- JUP: Lethal acantholytic erosive disorder (ORPHA:158687, occasional); Naxos disease (OMIM:601214)
- METTL27: Williams syndrome (ORPHA:904, occasional)
- NDUFB7: mitochondrial complex I deficiency, nuclear type 39 (OMIM:620135, 1/1)
- ACTA1 (actin alpha 1, skeletal muscle): Severe congenital nemaline myopathy (ORPHA:171430, occasional)
- PLXND1: Common arterial trunk (ORPHA:3384, frequent)
- TGFBR1: Familial thoracic aortic aneurysm and aortic dissection (ORPHA:91387, frequent)
- CLIC2: X-linked intellectual disability-cardiomegaly-congestive heart failure syndrome (ORPHA:324410, frequent)
- B3GAT3: Larsen-like syndrome, B3GAT3 type (OMIM:245600)
- KCNJ8: Cantú syndrome (ORPHA:1517, very frequent)
- TET3 (tet methylcytosine dioxygenase 3): Beck-Fahrner syndrome (OMIM:618798, 1/7)
- MTTP: Abetalipoproteinemia (ORPHA:14, very rare)
- EFEMP2: Familial thoracic aortic aneurysm and aortic dissection (ORPHA:91387, frequent)
- KLHL41: Severe congenital nemaline myopathy (ORPHA:171430, occasional)
- PIGS: glycosylphosphatidylinositol biosynthesis defect 18 (OMIM:618143, 1/4)
- NAGLU: mucopolysaccharidosis type 3B (OMIM:252920)
- FIG4: Yunis-Varon syndrome (ORPHA:3472, frequent)
- LYN: autoinflammatory disease, systemic, with vasculitis (OMIM:620376, 1/1)
- SLC29A3: H syndrome (OMIM:602782, 1/10)
- FKBP6: Williams syndrome (ORPHA:904, occasional)
- FBN1: Familial thoracic aortic aneurysm and aortic dissection (ORPHA:91387, frequent)
- OXCT1: Succinyl-CoA:3-oxoacid CoA transferase deficiency (ORPHA:832, occasional)
- RNASEH2C: Aicardi-Goutières syndrome (ORPHA:51, occasional)
- NRAP: dilated cardiomopathy 2N (OMIM:621595, 1/1)
- TGFBR2: Familial thoracic aortic aneurysm and aortic dissection (ORPHA:91387, frequent)

Genes in whose patients this phenotype was looked for and not seen (1):
- GAA : Pompe disease, late-onset (OMIM:621314, 0/1)
